DPF1 (double PHD fingers 1)
Homo sapiens, ChEA3 tissue library, urinary

Content: genes co-expressed with the factor in samples of this tissue

Co-expressed genes (300):
XRCC3, NOC2L, DHX30, ISL2, GTPBP3, POLD1, FZD9, ESPL1, E2F1, CERS1, TCOF1, REEP2, NLE1, SP9, CDT1, FOXB1, TEDC2, LINC02693, PFAS, TEDC1, PELP1, DHX37, GEMIN4, MCM7, NKX2-5,
ADAM11, AARS2, WRAP73, KCNC1, MAPK8IP2, KIF7, GTSE1, CHAF1A, HROB, MYBBP1A, DLX4, MBD3, SENP3, TOP3A, MNX1, HASPIN, LRWD1, DHX34, IGF2BP1, EDC3, CDC45, WDR62, TONSL, UBE2S, SMIM45,
GBX1, ZNF282, PKMYT1, MAZ, JPH3, TRIM28, THOP1, CDC25A, RASL10B, CCNF, PLK1, LRFN1, ENTREP3, SLC25A19, CTB-50L17.10, POLA2, DPYSL5, TMEM201, EN2, NPTX1, HMX1, GRK6, CDCA5, UHRF1, E2F2,
SLC35F1, RRP7A, KIF22, PUSL1, CBX2, LBX1, UBE2O, PDCD2L, NOP2, BIRC5, MCM2, RANGAP1, RECQL4, MYBL2, RADIL, PDXP, RNF40, H2AX, TARS2, BRSK2, DNAAF5, ZNF74, LRP3, MCM10, PKN3,
FBXL19, TROAP, ADAT3, KHSRP, CFAP119, EPHA8, GINS3, AURKB, NKX3-2, ZNF689, URB2, FOXG1, TIPIN, ZFP64, RAD54L, EXO1, TAF5L, WNT10B, TOMM40, HCFC1, SNAP47, TICRR, MCM5, RNASEH2A, SETD1A,
SIMC1, ENTR1, TBL3, YDJC, CDX2, RAC3, DUS3L, NPAS1, ATAD3A, TLX3, GATA4, FBL, SLAIN1, NKX2-4, HIC2, DNMT1, AMH, PRR7, POLE, PRRT4, NEUROG2, PPAN, LMNB2, INCENP, JMJD4,
BYSL, CENPV, TIGD5, EFTUD2, TP73, BLM, TIMM50, PPP5C, ORC1, LHX2, LRRC47, PRDM13, ESS2, TAF5, TRIM65, TRIM9, FSD1, B3GALT6, PRRC2A, FOXRED2, TBC1D10B, TRIM11, RBM10, NCAPD3, RCC1,
DCLRE1B, POLR3A, DLX2, MPP2, SCML2, NT5C3B, RBM42, RRP12, ADISSP, TIGD3, CASKIN1, ALYREF, MDC1, DDX54, CAD, DAXX, SIX1, GRWD1, NCAPH, BARHL2, SNRPA, NABP2, SUV39H1, PITX3, DHFR,
RP11-424C20.2, UTF1, ACTMAP, RFC2, FANCA, FLAD1, FOXO3B, KRI1, CLSPN, SMG9, BSN, TWNK, KCNB2, ZNF48, TTLL12, PANK4, TSEN54, BCOR, RFC5, TIMELESS, PPM1E, AEN, PPRC1, PRPF8, C9orf40,
GBX2, RIMS4, KPNB1, PAGR1, ASF1B, FARSA, NAA10, CAND2, PRCC, PRMT5, PARP1, CSNK1E, FEN1, ZNF687, CLN6, CSK, GATA6, KMT5A, KCNJ11, GATAD2A, FOXM1, NCAPD2, ZNF536, BCORL1, NUP62,
LLGL1, MCM4, USP39, ZNF473, GTF3C1, HOXD13, PGAM5, MCM3, IPO4, TRMT2A, SNRPB, RAB39A, RDM1, HES4, PRC1, CDC6, C1orf35, PCGF6, DMRTA2, ZNF324, VARS1, CEP85, FANCE, CEP72, ZNF771,
DLX1, PHF13, NCAPG, CDCA4, NUP188, HDHD5, DTL, GAREM2, MATK, EXOSC10, MIEF1, ARHGDIG, ERCC2, BCL2L12, RUVBL2, CTPS1, TMEM121, EME1, KIFC1, NVL, TRIP13, RPRML, LIN9, CDC7, SPINDOC
